# FLPR

Organism: Caenorhabditis elegans
Source: Alliance of Genome Resources curated wild-type expression

Neuron, ciliated ending in head, no supporting cells, associated with ILso

Genes expressed here (68):
- asic-1 (Degenerin-like protein asic-1): (Nematoda Life Stage, in situ reporter) PMID:36200489; (Nematoda Life Stage, in situ reporter) PMID:24843133
- bicd-1 (Protein bicaudal D homolog): (Nematoda Life Stage, in situ reporter) PMID:21205795; (Nematoda Life Stage, in situ reporter) PMID:30291162
- cam-1 (Tyrosine-protein kinase receptor cam-1): (Nematoda Life Stage, in situ reporter) PMID:10556063
- ceh-100 (Homeobox domain-containing protein): (L4 larva Ce, expression assay) PMID:32814896
- ceh-18 (Homeobox protein ceh-18;POU domain protein): (L4 larva Ce, in situ reporter) PMID:32814896
- ceh-20 (Homeobox protein ceh-20): (L4 larva Ce, expression assay) PMID:32814896
- ceh-21 (Homeobox protein ceh-21): (L4 larva Ce, in situ reporter) PMID:32814896
- ceh-30 (Homeobox protein ceh-30): (L4 larva Ce, in situ reporter) PMID:32814896
- ceh-38 (Homeobox protein ceh-38;One cut domain family member): (L4 larva Ce, in situ reporter) PMID:32814896
- ceh-39 (Homeobox protein ceh-39): (L4 larva Ce, in situ reporter) PMID:32814896
- ceh-41 (Homeobox domain-containing protein): (L4 larva Ce, in situ reporter) PMID:32814896
- ceh-44 (Homeobox protein cut-like ceh-44): (L4 larva Ce, expression assay) PMID:32814896
- ceh-48 (One cut domain family member): (L4 larva Ce, in situ reporter) PMID:32814896
- ceh-58 (Homeobox domain-containing protein): (L4 larva Ce, expression assay) PMID:32814896
- ceh-74 (Homeobox domain-containing protein): (L4 larva Ce, in situ reporter) PMID:32814896
- ceh-82 (Homeobox domain-containing protein): (L4 larva Ce, in situ reporter) PMID:32814896
- ceh-88 (Homeobox domain-containing protein): (L4 larva Ce, in situ reporter) PMID:32814896
- ceh-89 (Homeodomain-only protein): (L4 larva Ce, expression assay) PMID:32814896
- che-2 (WD_REPEATS_REGION domain-containing protein): (Nematoda Life Stage, in situ reporter) PMID:10518500
- che-3 (Cytoplasmic dynein 2 heavy chain 1): (Nematoda Life Stage, in situ reporter) PMID:10790327
- che-7 (Innexin): (Nematoda Life Stage, in situ reporter) PMID:19621339
- degt-1 (Acid-sensing ion channel 1): (Nematoda Life Stage, in situ reporter) PMID:20512132
- des-2 (Acetylcholine receptor DES-2-like protein;Acetylcholine receptor subunit alpha-type des-2): (Nematoda Life Stage, in situ reporter) PMID:9860996
- dma-1 (LRRCT domain-containing protein): (dauer larva Ce, in situ reporter) PMID:32997655; (Nematoda Life Stage, in situ reporter) PMID:22138642; 1 more
- dop-6 (G-protein coupled receptors family 1 profile domain-containing protein): (Nematoda Life Stage, in situ reporter) PMID:33378642
- dsc-1 (Homeobox protein dsc-1): (Nematoda Life Stage, in situ reporter) PMID:16236771
- eat-4 (Major facilitator superfamily (MFS) profile domain-containing protein;putative vesicular glutamate transporter eat-4): (Nematoda Life Stage, in situ reporter) PMID:9870947; (Nematoda Life Stage, in situ reporter) PMID:33378642; 1 more
- egl-43 (Zinc finger protein egl-43): (Nematoda Life Stage, immunohistochemistry) PMID:10049362
- egl-44 (TEA domain-containing protein;Transcription enhancer factor-like protein egl-44): (Nematoda Life Stage, in situ reporter) PMID:11274062; (Nematoda Life Stage, in situ reporter) PMID:30291162
- egl-46 (Transcription factor egl-46): (Nematoda Life Stage, in situ reporter) PMID:25395666; (Nematoda Life Stage, in situ reporter) PMID:11274062; 2 more
- flp-21 (GLGPRPLRF-amide): (Nematoda Life Stage, in situ reporter) PMID:28143932; (Nematoda Life Stage, in situ reporter) PMID:15236235
- flp-4 (FMRF-Like Peptide): (Nematoda Life Stage, in situ reporter) PMID:30291162; (Nematoda Life Stage, in situ reporter) PMID:15236235
- gab-1 (Gamma-aminobutyric acid receptor subunit beta): (Nematoda Life Stage, in situ reporter) PMID:27740909
- glr-4 (GLutamate Receptor family (AMPA)): (Nematoda Life Stage, in situ reporter) PMID:33378642; (Nematoda Life Stage, in situ reporter) PMID:11222641
- glr-8 (Ionotropic glutamate receptor L-glutamate and glycine-binding domain-containing protein): (Nematoda Life Stage, in situ reporter) PMID:33378642
- hmbx-1 (Homeobox-containing protein 1): (L4 larva Ce, in situ reporter) PMID:32814896
- hpo-30 (Clc-like protein): (Nematoda Life Stage, in situ reporter) PMID:23889932
- inx-7 (Innexin;Innexin-7): (Nematoda Life Stage, in situ reporter) PMID:19621339
- let-60 (Ras protein let-60): (Nematoda Life Stage, in situ reporter) PMID:9533963
- lgc-37 (Ligand-Gated ion Channel): (Nematoda Life Stage, in situ reporter) PMID:27740909
- lgc-53 (Neur_chan_memb domain-containing protein): (Nematoda Life Stage, in situ reporter) PMID:27984591
- lin-41 (Protein lin-41): (Nematoda Life Stage, expression assay) PMID:35622497
- mec-10 (Degenerin mec-10): (Nematoda Life Stage, in situ reporter) PMID:7509039; (Nematoda Life Stage, in situ reporter) PMID:20512132
- mec-19 (uncharacterized protein): (Nematoda Life Stage, in situ reporter) PMID:22087002
- mec-3 (Mechanosensory protein 3): (Nematoda Life Stage, in situ reporter) PMID:2576011; (Nematoda Life Stage, in situ reporter) PMID:33378642; 1 more
- mec-7 (Tubulin beta-1 chain): (Nematoda Life Stage, immunohistochemistry) PMID:7983175; (Nematoda Life Stage, immunohistochemistry) PMID:8187641
- ncr-1 (NPC intracellular cholesterol transporter 1 homolog 1): (Nematoda Life Stage, in situ reporter) PMID:15509773
- nlp-18 (Neuropeptide-Like Protein): (Nematoda Life Stage, in situ reporter) PMID:35139370
- nlp-69 (Neuropeptide-Like Protein): (Nematoda Life Stage, in situ reporter) PMID:22087002
- npr-12 (G-protein coupled receptors family 1 profile domain-containing protein): (Nematoda Life Stage, in situ reporter) PMID:29301098
- npr-2 (G-protein coupled receptors family 1 profile domain-containing protein): (Nematoda Life Stage, in situ reporter) PMID:25527285
- nssp-76 (Activin_recp domain-containing protein): (Nematoda Life Stage, in situ reporter) PMID:12124626
- ocr-2 (Ion transport domain-containing protein): (Nematoda Life Stage, in situ reporter) PMID:33378642
- oig-8 (Ig-like domain-containing protein): (Nematoda Life Stage, in situ reporter) PMID:28578929
- osg-1 (Rho guanine nucleotide exchange factor osg-1): (Nematoda Life Stage, in situ reporter) PMID:25527286
- osm-9 (Ion transport domain-containing protein): (Nematoda Life Stage, in situ reporter) PMID:9334401
- pdfr-1 (Calcitonin receptor-like protein 1): (Nematoda Life Stage, in situ reporter) PMID:18390545
- pezo-1 (Piezo-type mechanosensitive ion channel component 1): (Nematoda Life Stage, in situ reporter) PMID:35100363
- srh-130 (Serpentine Receptor, class H): (Nematoda Life Stage, in situ reporter) PMID:29293491
- srx-113 (7TM GPCR serpentine receptor class x (Srx) domain-containing protein): (Nematoda Life Stage, in situ reporter) PMID:29293491; (Nematoda Life Stage, in situ reporter) PMID:33378642
- sto-5 (Band 7 domain-containing protein): (Nematoda Life Stage, in situ reporter) PMID:30291162
- tbb-4 (Tubulin beta-4 chain): (Nematoda Life Stage, in situ reporter) PMID:20421600
- unc-47 (Vesicular GABA transporter): (Nematoda Life Stage, in situ reporter) PMID:27740909
- unc-62 (Homeobox protein unc-62): (Nematoda Life Stage, in situ reporter) PMID:26547238; (L4 larva Ce, in situ reporter) PMID:32814896
- unc-8 (Degenerin unc-8): (Nematoda Life Stage, in situ reporter) PMID:9010209
- unc-86 (Transcription factor unc-86): (L4 larva Ce, expression assay) PMID:32814896; (Nematoda Life Stage, in situ reporter) PMID:33378642; 1 more
- unc-9 (Innexin;Innexin unc-9): (Nematoda Life Stage, in situ reporter) PMID:19621339
- zfh-2 (Zinc Finger and Homeobox;Zinc finger homeobox protein 4;Zinc finger protein): (L4 larva Ce, expression assay) PMID:32814896

Identifier: WBbt:0004797
Parent terms: is a head neuron; is a FLP
